OGG1 (Saccharomyces cerevisiae): relations recorded in curated interaction databases

OGG1 interacts with RAD53 (IntAct) [PMID 16554755]; SSA1 (IntAct) [PMID 19536198]; URB2 (IntAct) [PMID 16554755].